Organism: Caenorhabditis elegans
Source: WormBase phenotype annotations

Genes whose perturbation gives this phenotype (1):
- mom-4 (Mitogen-activated protein kinase kinase kinase mom-4): (allele) WBPaper00003574

Phenotype: ectopic pharyngeal muscle
Animals exhibit one or more pharyngeal muscle cells in locations not normally found in controls.
Identifier: WBPhenotype:0002497
Parent terms: is a ectopic cell
